microRNA set: NONHSAG045232
Species: Homo sapiens
Database: miEAA, NPInter mature

microRNAs (1):
hsa-miR-382-5p
